Organism: Rattus norvegicus
Source: SMPDB, Enrichment Map gene sets
Note: members projected from human orthologs

Genes (16):
- Akr1c1 (aldo-keto reductase family 1, member C1)
- Akr1d1 (aldo-keto reductase family 1, member D1)
- Cyp11b3 (cytochrome P450, family 11, subfamily b, polypeptide 3)
- Cyp19a1 (cytochrome P450, family 19, subfamily a, polypeptide 1)
- Dnajb11 (DnaJ heat shock protein family (Hsp40) member B11)
- Erp29 (endoplasmic reticulum protein 29)
- Hsd11b1 (hydroxysteroid 11-beta dehydrogenase 1)
- Hsd17b3 (hydroxysteroid (17-beta) dehydrogenase 3)
- Hspa5 (heat shock protein family A (Hsp70) member 5)
- Hyou1 (hypoxia up-regulated 1)
- Pdia2 (protein disulfide isomerase family A, member 2)
- Pdia4 (protein disulfide isomerase family A, member 4)
- Pdia6 (protein disulfide isomerase family A, member 6)
- Sdf2l1 (stromal cell-derived factor 2-like 1)
- Srd5a1 (steroid 5 alpha-reductase 1)
- Ugt1a1 (UDP glucuronosyltransferase family 1 member A1)

Pathway: Androstenedione Metabolism
Identifier: SMP0030406
